Organism: Homo sapiens
Source: KEA3, PIPs library
Content: binding partners predicted by PIPs

Interacting proteins (20):
BMP6 INHA ACVR2B CCNB2 ACVR1C BMPR2 ACVR1B OSR2 INHBB TGFB1 DAB1 BMP5 INHBA TGFBR1 BMPR1B ARHGEF7 BMPR1A BMP8B ACVR1 MSTN

Kinase: ACVR2A (activin A receptor type 2A)
